oocyte maturation defect 9
Homo sapiens, GenCC gene-disease validity submissions

Identifier: MONDO:0033565

Genes (1):
- TRIP13 (thyroid hormone receptor interactor 13): limited (autosomal recessive, Ambry Genetics); strong (autosomal recessive, Labcorp Genetics (formerly Invitae)) PMID:32473092; strong (autosomal recessive, PanelApp Australia) PMID:32473092
